# protein phosphorylation

Organism: Schizosaccharomyces pombe
Source: Gene Ontology annotations
Aspect: biological process
Evidence codes: IGI genetic interaction

The process of introducing a phosphate group on to a protein.

Genes annotated directly (1):
- gsk3 (serine/threonine protein kinase Gsk3): involved in, IGI with mis12 PMID:12773390

Further genes annotated to more specific terms (1):
- dsk1 (SR protein-specific kinase Dsk1)

Identifier: GO:0006468
Synonyms: protein amino acid phosphorylation
Parent terms: is a phosphorylation; is a protein modification process
Child terms with annotated genes: peptidyl-serine phosphorylation (1)
